Organism: Rattus norvegicus
Source: Gene Ontology annotations
Aspect: biological process
Evidence codes: IDA direct assay

Genes annotated directly (1):
- Ptn (pleiotrophin): involved in, IDA PMID:7722643

Further genes annotated to more specific terms (1):
- Gsk3b (glycogen synthase kinase 3 beta)

GO term: negative regulation of neuromuscular junction development
Any process that stops, prevents or reduces the frequency, rate or extent of neuromuscular junction development.
Identifier: GO:1904397
Synonyms: down regulation of neuromuscular junction development; down regulation of neuromuscular junction organization; down-regulation of neuromuscular junction development; down-regulation of neuromuscular junction organization; downregulation of neuromuscular junction development; downregulation of neuromuscular junction organization
Parent terms: is a regulation of neuromuscular junction development; is a negative regulation of synapse organization
Regulates: negatively regulates neuromuscular junction development
Child terms with annotated genes: negative regulation of synaptic assembly at neuromuscular junction (1)
